Gene list: Dorsal peduncular area, layer 1
Species: Mus musculus (genes given as human orthologs)
Database: Harmonizome dataset Allen Brain Atlas Adult Mouse Brain Tissue Gene Expression Profiles
Set type: tissue
Association: gene-tissue associations by differential expression of gene across tissues
Measurement: gene expression by in situ hybridization

High expression (1367):
MARCHF11 PRF1 DUT NMUR2 RDH12 C9orf43 NUP210L TBC1D30 FSCN2 BDP1 GZMA POLR1H ANKRD17 ENDOG BIVM GDPD4 PIERCE1 SELPLG TENT4B WDR20 ORMDL2 HLA-A MRGPRD METAP1 LRCH4
COL7A1 IGSF1 WDR25 FBXO47 TDRD7 PTPN1 CIMIP5 TCEANC GXYLT1 MCTP1 SFRP4 SLC9B1 CERS3 PPP1R35 S100A4 FIGLA A3GALT2 OR52B2 ATXN3 TMEM69 PM20D2 SH2D6 WDR59 TAF6L DDR2
GADD45G TNFRSF10A ZBED5 FCER1G CLMB SRSF9 SSMEM1 SLC22A2 LY9 KRT17 CDKN3 BST1 PPP6C GJB4 BRPF3 PORCN RAPSN SOX17 KIAA0040 SLC27A3 SLC35A3 NSUN3 PCDHGB1 AMPD1 AMBP
CAPN7 NXPE4 TAFA4 ZFP2 TGDS GTPBP4 SCRN3 RHOH TAAR6 CLEC4A HELT HOXD13 KCNK9 SEMA3A KCNG2 LAS1L CST6 ELL2 VAC14 DUOX1 AIPL1 NUBPL TDRD6 R3HDML OSBPL11
KLHL42 FOXI1 CHMP6 SIRPB1 TEKT3 ADAMTS13 COX7A1 MARCHF1 GEMIN6 PGGHG UTS2B HAT1 HHATL SMCO2 ENTPD8 PLIN3 NFIB IFNGR2 TNFSF13B TBC1D12 KANK1 SLC44A5 TP53I13 AKAP7 P2RY14
LYZL1 CDH13 TBK1 NME6 DUSP2 FBXL14 SAPCD2 XIRP1 TFPI2 RAB44 LYPLAL1 UXT MYOT APOF MICAL2 GUF1 ETFBKMT CLDN9 CRY1 PPP1R3B STAT2 ENPP4 VCL C5orf63 ANKDD1B
QRFPR CLDN19 SLCO1A2 GPRC5A VAMP5 CPSF4L MOV10L1 USP51 RAD52 CATSPERD CD274 COX15 SLC35D2 CD180 GBGT1 L3HYPDH MATCAP1 OR8H1 ALKBH1 SMIM7 HOXB4 NCCRP1 PPP3R2 SUN3 TPRG1
CDKN2A ERI1 MMP21 SCP2D1 NEIL2 TRAPPC3L LOC100505767 ERICH3 PUM1 DNAL1 STRA13 TNIK PLCD3 H3C15 SLC60A1 DNAJC19 ABR ARHGAP42 CENPO FCN1 RNF183 C18ORF21 TYW5 RANBP17 KRT82
TOMM40 LARGE2 VPS29 TEAD4 PLD4 OIP5 NIPAL3 FBXO4 CAPS2 HOXC9 SLC7A7 TAS2R42 SLC43A3 MAP2K2 LIPF SERPINA5 TXNDC17 CD68 TESPA1 CAPSL FAT4 NBEAL2 KCNH6 BACE2 GPRC6A
OTC ASTL FER1L5 POLR2J CD48 MAMSTR SLC45A2 INHBC ALDOB TMEM94 NDST3 BMP2K SPATA25 PLA2G4D CHEK1 CLDN8 HOXA6 MCOLN3 PAN2 GPAT3 MATN2 GK2 ZNF778 RTN4IP1 VEGFB
CACNA1S LAMP2 CHAC2 SCN3A DCSTAMP CSN3 RAPGEF5 EMSY PPP1R3F SLC38A5 GCAT PLCH1 SRD5A2 ASB12 PSMA8 NCKAP1L GLB1L3 AQP8 ETFDH PUS3 SLC39A2 PTX4 IFI16 RNF34 CCDC175
NCOA3 PKP4 C7 OR1N2 WDR45 AFG1L ART3 ASF1B TMEM62 MAPK12 CDH16 CEACAM19 MED9 HACL2 GABPA ANKFN1 OTUB2 SP4 ZNF382 WIF1 LRRC25 IFT52 SLC66A1 ZNF266 CYB5R2
ADCK5 OR1L8 TCHP STON2 PGAP1 SMPX TMEM87A DSG1 OC90 ANGPTL4 HSPG2 IQCH LTBP1 CFAP20DC UBE2B CHRNG ARHGEF28 C20orf173 BFSP2 OR7C1 EIF5B PIH1D1 SLC25A14 ITGB3BP BAIAP2L2
TFAP2E OR4K1 AKNA UBR3 FAM3C ANKS3 ZNF420 S100G CHN1 MYO3A NHLRC3 PLPP7 ARFIP1 SYCP3 DDIT3 NLGN1 FBXL7 ZC4H2 UCHL3 KIRREL2 NEUROG2 VWF RBM45 MTARC2 EDIL3
GTPBP2 DDX6 DHX9 TTLL6 ABCB11 DHRS9 ASCC3 DDX50 UBXN2B CDH17 TOM1L1 TNFAIP2 PCDHGA11 SEC61B DDOST PNPLA5 TEX9 IDS CCNYL1 KLHL32 CACNG1 VPS35 AP1M2 SNTG1 CFAP299
WNT5B IGF1 STX7 GIMAP8 CREG2 GSDMA GRK5 MFGE8 COX7A2L MGA MBD4 E4F1 CA1 CTTNBP2NL ZNF444 DNMT3L LRRC15 TRMT1 TMEM63C LRRC38 ALG5 ASPM RASGEF1A GABRR2 LDLRAD3
VAMP4 PLEKHH2 HILPDA DESI2 WHR1 RABIF CIB4 PAOX CCDC120 BPIFA3 NDUFC1 TRIM27 POP5 RGS14 HMOX1 CCDC146 CD2BP2 UTP4 HOXD4 COPZ1 PDCD6 CFAP184 GATA5 HSPBP1 BCORL1
GRAMD2A VDR DIO3 WDR70 SFMBT2 FTCD RAC3 NOX1 IPO5 ALDH3A1 IGBP1 SYNGR1 CFL1 CCER1 SCAMP5 RAB8B TPO MLANA ZFAND5 HMCN1 LRIT1 TRAPPC6A VPS33A DCST1 STMND1
PPARA C8orf58 RFLNB TRMT1L SLC35D1 LMX1B MAPK1 RORC PRKCE CTRC FANCM ZDHHC18 FUT7 TECRL SLC1A7 AKAP14 PDLIM1 SP6 TSPAN8 KIF4A SERPINA12 DENND1C KAT2A ZKSCAN2 CATSPERB
GDF2 GRK3 ELP4 DOCK8 LYZL4 ELF3 SORBS3 CD177 NMNAT1 DEUP1 BMP2 ATP6V0D1 FCHSD2 KNL1 DLX4 LRP4 UNC93A TM9SF3 BLOC1S3 OR51D1 KYAT1 ATL1 MFSD2A VPS26B ATP6V0C
MRNIP OR4E2 RBFOX2 CCL13 EIF4B STXBP5 SLC49A4 ARHGEF39 TFF3 SKP2 PTX3 RAC1 AGL EMC2 ATP6V0E2 CHID1 CHMP2A IL36A OCEL1 ZFP28 LDHA B4GALT3 CLHC1 NHP2 MPDZ
AANAT SYT17 PLPP5 PCDHA13 EIF2S1 BDNF SYNE4 TBC1D5 LOC730159 RINT1 NLGN3 MPI OR4K5 DNA2 KCNT2 SEMA3G PIP5K1A SNW1 C1QTNF3 ZNF786 DDX19A PRDX2 TECPR2 ARMC8 PIN1
TICAM1 SLC25A21 CYC1 CPSF1 KCND1 KCNK4 CBL KLHL27 LNX2 TMEM102 ADCK1 TNFAIP3 FGF5 PMM1 ZNF365 CLCN2 MADD PRP4K HEPHL1 CDK13 PADI4 PLB1 ADGRF4 SPTAN1 RAB11FIP3
RPE IQCK PIGC DDX59 GPR12 CDC14B LGALS3 EXD2 PPP1R1A DHFR LUC7L2 CFAP58 PTPRA SERPINB13 RPL15 MED14 RAD23B RTN4RL2 LPAR1 DMXL2 NUDT15 SMC4 TRMT10C CSNK1G1 TMEFF1
CCL5 ZNF408 OR4B1 GOLGA4 CHRM1 MYCBP FTMT EFCAB6 PTHLH CNTN5 IMPG2 OR4Q3 PKD1L1 ELOVL7 SLC13A2 C6orf15 RUFY4 PCNX2 KLHL18 ZNF169 PADI1 JAK1 FAM227B KRT1 P3H2
MRE11 CD19 FCRL5 LOXL3 BARD1 ABI1 FCRLA ETS2 CSNK1A1 ATP6V0B RAB2A FMO2 PPFIBP1 MAPK8IP3 C1QTNF7 TMEM126A NAT8B NPC1L1 RALA FRMPD4 PIK3AP1 INVS TRMT10A NAA25 GPAT2
APBB3 TATDN3 NMRAL1 SRPX CFAP90 EHF TATDN1 ABHD12 MORN5 GAL3ST2 SYF2 SENP2 ZNF174 ALPK1 SUB1 PTPRT BICDL2 GK5 EPHA3 CD3D APOLD1 ABHD5 INTS7 KIAA0753 SLC25A38
MNX1 PIGX SDHB FAM180A SSB FREM2 GPR183 TCF15 SLC40A1 ACO1 GPATCH8 CRABP1 BCL2A1 RHOT2 PDHA1 CEP89 ADAM7 VWC2L SMARCAD1 AOPEP C4orf17 CDA NDUFAF8 TENT5D CHST6
PGLYRP3 OR51F2 ARMCX3 SHMT2 OR2T6 ADAM15 SH3TC2 NYNRIN MBNL2 C9orf40 NAPEPLD DYNLL1 TMEM245 IGSF21 TEX264 EXOC5 GALNT18 RIPOR3 LIPT1 DYDC2 PCNX4 CRIP1 CLEC7A CRKL TM4SF20
TEDDM1 UVSSA PHKA2 DCAF7 SFXN3 FBXO48 ADIPOQ DDN SLC22A1 AKAP8 MIPOL1 C8orf34 PCDHA1 ESR2 CCN3 ADAM10 GRID1 MMP12 USP22 TXNRD2 NEDD1 PIK3C2A OTULINL GPR3 GPM6A
SLC12A1 NSMF AMZ1 MPZL3 SLC24A4 EPCAM EFCAB5 SLC35A4 PNPT1 PTPMT1 ZNF354B COX7B FBXW7 NFXL1 TNN ZNF518A CXXC1 HNRNPAB RIC8A GJA3 DHRS4 CLDN7 PRKD3 HOXD8 PLAT
THRA LGR6 GUCY1B1 SMTN DENND1A KLHL22 MAP3K2 COL6A1 SYDE2 RALGPS1 RSPO1 CHRNE MMD MIB1 WIPI2 PALMD SLC35F1 CCDC89 PNP SNX10 RLBP1 ZMYND15 ZNF394 LOC102723899 IQCF1
OSR1 ERBB3 RPRD1A MTMR6 OR5AR1 ACR RRM1 QSOX2 LOC101928220 MAS1 ZNF804B IL5 GDF15 BAK1 STXBP2 GNRH1 RIMS4 PRR15L RBP3 KCNJ3 GMEB2 DCP1B ZNHIT2 FXYD4 NR2C2
IRAK1BP1 IBSP ARPC5 SP3 TRIM31 SOX6 MXD4 INSC MKRN2OS CEP15 RBM19 NOM1 IL4I1 KDM2B TRHDE AARD TCEAL6 SETDB1 OSGEPL1 DPP4 SPATA33 MCOLN1 KIAA2013 TMEM202 CDAN1
UMPS POLD1 TRERF1 DMXL1 MRC1 PIF1 RNASE1 WFIKKN2 FAIM LTBR STON1 NDNF IYD LRRD1 RTKN2 NIPSNAP1 ATF5 CALR3 GALNT7 CEMIP ACAP2 TPR INTS12 TACR2 STRAP
NRROS HTR1A ZBTB10 ARPC1A HES1 NLRC4 CACNA1H TBC1D14 MYO5A ACOT1 BBS1 PPM1H WDR33 CHCHD3 FKTN SLC36A4 P2RY1 DCTN6 SLC25A18 PLOD2 AGO1 CFLAR FGFBP1 TMED6 ARPC3
TSACC MSS51 IER5L OAZ1 WNT5A SHISA7 NR0B2 DDX3Y ISLR2 SLC6A14 RAB7A PPM1E AP3M2 TMEM151B UTP3 TBC1D8B CSGALNACT1 ITGAM TMEM106B AZIN1 DSCAML1 DCX NOL4 CD80 PLPP4
TMEM114 RHEBL1 LINGO1 CIDEA CXCL12 COX19 PLIN2 PRPSAP1 ARHGAP1 PSMB6 USP42 RANBP9 MYRFL ORC2 SERPINI1 SAFB FAM135B CCL25 UQCR11 PCCB HIVEP1 PLEKHA2 GANAB PEDS1 LTK
LINS1 TNFAIP8 CEP112 TNNC1 C11orf58 ATAD2 RIC1 RITA1 SEMA4D CXADR HNRNPUL2 ELFN2 ISY1-RAB43 PDE1A LANCL2 TMEM221 RALGAPB SRL BUB3 EMP1 AMTN GPR55 SMOX PTPRH CNTNAP3
CACNG8 ARL16 SNCA KCNG3 CCDC27 SNAPC2 FBXO27 RABGAP1 MTMR3 EEF1A1 KIAA0825 DOCK5 HSP90AB1 HEBP2 TLR1 RBPMS ACOT4 RPAIN FRZB C1orf52 IDO2 ING5 UQCC2 SLC3A2 ZDHHC11
PRKAG2 SAMD12 ADGRB1 TAS2R31 CAMP AGBL4 RNF138 CS PGPEP1 TOMM40L HEATR5B SPTBN1 MLLT11 WDR17 IGSF8 EGR2 BAHCC1 CNIH2 TMC2 WDR47 ZBTB33 TTC28 MAN1C1 SPNS2 TANGO2
GPD1 CATSPERG CBLC CSMD1 GNL3 ACTR1B C12orf57 ZDHHC23 B3GNT3 HGF TMED7 DYM FLNA NSRP1 ATOH1 WBP11 RPL7L1 GHDC PSMC2 TMED5 TMEM185B BANK1 CFAP418 ADRM1 C1QTNF6
FGF21 CACNB3 NUDT21 GDF5 WDR26 PSMB4 ZNF729 NMT2 RAB22A CCL1 ESS2 SERPINA11 TRANK1 NLRP4 RAMP1 KLHL25 DPY30 TFAM LRFN4 COG3 SMAD2 MED24 CMTM2 GDA FRAS1
CUZD1 ACSL4 TIMD4 CHD1 PGAM5 MFAP5 RPL35 RAPGEF1 LRMDA MAT2A MEIOC ISG20L2 PRC1 EVA1C DNAH14 GPR65 ODAD2 VPS54 STEEP1 PCGF6 FAR1 SLC41A1 PCDH18 SARDH PLEKHA5
TRIM60 RAPGEF2 ZMYND11 EFHC1 KANSL1L DDB2 PGAM1 CRYM FOXJ2 DEDD RIPOR1 OR52L1 MATN3 DXO CWC15 ZRANB3 H1-8 LZTR1 WDR83 ANKRD39 PFDN5 B3GAT1 USP6NL MYOF KCNJ16
DRC11 TREM1 SULF2 MAPK10 ADAMTS7 ASF1A CHAC1 CALHM4 AP5B1 FAM171B UGT2A1 EPB41L4A GRIA3 RGCC SRSF6 BECN1 ZNF14 TFEC PITPNM2 MAPRE3 PGK1 SERPINF2 H2BW2 CNTN1 KRI1
PM20D1 UBN1 MAP2K4 CHCHD2 HAS2 GHRL DNM1 C6orf62 OR8I2 AHDC1 GRB2 PRNP KRTDAP OR6B1 ZFR STUM OR1Q1 PCDHA2 FIS1 ARMC10 NIN NUDT22 MKKS MIER1 PTER
HSPH1 FAM220A RAB3A ZNF182 ARL13B GSX2 CERCAM CD47 CHSY3 NMT1 RNF103 FAAP20 ZFP69 ERN2 PROCR MUC13 TSHR USP37 GNPNAT1 EIF1AY SPRED2 UGT1A6 TM2D2 TAFA2 ARRDC5
SBF2 PDE5A POPDC1 HEATR1 RGS11 LRRC3C SOX11 NAGK MEI4 BRAP MMRN1 ATG9B METTL1 SLC25A36 PDCD4 TMED9 BIRC6 MEGF9 SPTLC3 ASCL2 MYOD1 UBE2E3 KCNB2 BSPRY GPATCH2L
NEK7 ARMC2 CAPZB H4C16 HIF1AN ATP4B EXOC3 ADORA2B ACVR2A BHLHE23 CCAR1 CHST9 RAB12 CYP2C9 PRSS12 ANKRD13D CD226 EPHX2 TAS2R10 ALPL TOX C11orf91 PPIL6 CABIN1 RASAL1
LDB1 SOAT1 SIRT7 TBCE ARFIP2 SCHIP1 DUSP23 AQP7 GPR141 NAPA NLGN2 PPIB PRND NSG2 UMODL1 CRELD1 GPR26 FERD3L ZNF697 BTNL2 KPNA7 SNUPN KALRN HOOK1 OR6K2
CYSLTR2 SMG1 CR2 MARCHF6 OPCML OR13J1 FBXL3 RPS6KA4 OR1I1 TCEAL7 LRRC66 CLEC1A NCOR2 USP44 TSN AFF1 MTMR12 IGFBP4 GPRIN1 KCNH3 SECTM1 SACK1E TMX2 RAB1A SNPH
CIMAP1C CSDE1 NEU1 HAS1 HP1BP3 POLE4 ZBTB26 CCK PARM1 NPR3 REG1B INTS10 ATG4A CAP2 PARD3 HIVEP2 SLC26A6 OMP MTFP1 FGF4 PSME4 PUS10 ROCK2 ABI2 HINT3
KCTD6 PAFAH1B3 EXT2 GGCX TNRC6C CCNY KCNH7 TMEM95 DNAL4 IKZF1 DTD2 TNRC6B SIAH1 RBM7 SEMA6B LRRN2 PPY SLCO4C1 SPINK8 EXD1 DHX40 HIVEP3 BACH2 MORN4 CPNE7
PPP1R2 ZFYVE26 YBX1 PNRC2 CDHR4 CSE1L ZBTB48 ZNF565 FAIM2 FHL2 ENTPD5 RAB32 PTP4A2 ATP5PD ARL14 RBM12B SYT5

Low expression (253):
TATDN2, USH1C, METTL15, TSFM, RBPMS2, OR52D1, ALS2CL, PRR15, OCA2, TIE1, USH2A, GPLD1, NKAIN1, MCM5, SCX, FMN1, KIF26B, GRK1, ADAP2, ST8SIA6, DELE1, NKAPL, IL33, PLK1, POU2AF1,
ANXA10, TNNI2, DDIAS, COPRS, TRMO, DNAJC12, MRGPRF, CDH22, ANKRD33, CATSPER1, EIF2AK1, CENPL, TEN1, OTUD7B, HORMAD2, EGFLAM, ADPGK, MTUS1, JADE1, EDN3, NUMA1, SH2B2, PDCD1LG2, ARHGAP9, SFTPD,
CYREN, SOX21, PLA2G4B, NFKBIB, OXNAD1, PROX2, ARAP3, PLA2R1, PHLDB1, MCC, NDUFV3, PPP1R14D, TLL1, ROMO1, ATP6V1G3, SOFU1, TRIOBP, DNM3, CCR7, CCDC8, ZNF658, COXFA4L3, PXN, KRT16, TNS3,
COX6B2, ROBO4, ELK3, FOXD2, FKBP7, PLA2G10, SHBG, CDX4, SLC25A33, CROT, CIAPIN1, GFRA4, FMC1, C1orf198, ARRDC2, ST6GALNAC1, AFP, PPP4R1, WNT10B, PRSS33, CD209, RUNDC3B, TFB1M, VSIG8, APOL6,
AEBP1, AEN, SPAG9, ACSL3, CPA2, STAT1, PGD, PAQR7, SMG9, A4GNT, SGO1, LCP1, GSTO2, SPG7, RABEP2, TAF7L, SLA2, ACER2, SDSL, CABP4, GFI1, LCAT, ADGRG3, FADD, GCK,
LIG1, ECE1, DDX46, STAT5B, FBXO2, GPAM, OSBPL6, PRSS36, CHRM2, RBMS3, INSM2, TNRC6A, ATP2A3, PEG3, RHOG, PCIF1, EI24, TRIM26, CEP85, C1R, SPINK5, NYX, ARID4B, CD40, SLC3A1,
H1-2, POPDC2, CFAP276, CITED1, SLC25A20, ETFRF1, ZNF219, CLSTN3, PRSS42P, MTMR2, ZFP92, SEPTIN6, NXT2, AGMAT, SNED1, DCUN1D1, SLITRK6, CLEC6A, HTR4, ALX1, BBS2, ITPKB, C2CD3, UBR4, TTLL7,
CCDC68, SHARPIN, MOB2, LRRC39, ELOVL2, ZNF326, MYO6, FLII, ITK, HS3ST1, CYP2R1, BPHL, PSEN2, SERPINH1, MAPKAPK3, KRT13, SLC35G2, G0S2, CRB2, ADPRHL1, NR1I3, MYH14, KPRP, SIGMAR1, FSD2,
FOXD4, LGR4, KCTD18, PHF10, SLC7A10, CBLN1, TK1, HMG20B, BCL2L14, CA5B, TCF19, SLC4A2, FAM89A, DHRS3, BOLA3, GAREM2, PCOLCE2, ADAMTS14, IGFBP2, TNNI1, RNF170, TNNT3, SPP1, HES6, PAWR,
HOXA9, GEMIN7, GJD2, PNPLA3, TMEM154, POU3F4, KLB, SAXO4, CENPQ, BMS1, CPN1, RSPO4, ISL2, PRICKLE3, SNAP47, CDIN1, HTRA2, CYP1A2, PTPRCAP, SLC39A8, MTUS2, FBN2, PLTP, CYSRT1, VAMP8,
USPL1, POMC, CD3E
